Organism: Mus musculus (genes given as human orthologs)
Source: Harmonizome dataset MPO Gene-Phenotype Associations
Set type: phenotype
Association: gene-phenotype associations from phenotyping studies of knockout mice
Measurement: association by various assays depending on phenotype

Genes (94):
- ALKBH1 (alkB homolog 1, histone H2A dioxygenase)
- AMER1 (APC membrane recruitment protein 1)
- BMP7 (bone morphogenetic protein 7)
- BMPR2 (bone morphogenetic protein receptor type 2)
- CASP3 (caspase 3)
- CASR (calcium sensing receptor)
- CBFB (core-binding factor subunit beta)
- CCN2 (cellular communication network factor 2)
- CCN3 (cellular communication network factor 3)
- CDKN1C (cyclin dependent kinase inhibitor 1C)
- CHUK (component of inhibitor of nuclear factor kappa B kinase complex)
- COL2A1 (collagen type II alpha 1 chain)
- CREBBP (CREB binding lysine acetyltransferase)
- CSF1R (colony stimulating factor 1 receptor)
- DHRS3 (dehydrogenase/reductase 3)
- DLX5 (distal-less homeobox 5)
- DMP1 (dentin matrix acidic phosphoprotein 1)
- DUSP6 (dual specificity phosphatase 6)
- EN1 (engrailed homeobox 1)
- ERF (ETS2 repressor factor)
- EVC (EvC ciliary complex subunit 1)
- FGF18 (fibroblast growth factor 18)
- FGFR2 (fibroblast growth factor receptor 2)
- FGFR3 (fibroblast growth factor receptor 3)
- FGFRL1 (fibroblast growth factor receptor like 1)
- FH (fumarate hydratase)
- FOSL2 (FOS like 2, AP-1 transcription factor subunit)
- FOXC1 (forkhead box C1)
- FUZ (fuzzy planar cell polarity protein)
- GDF5 (growth differentiation factor 5)
- GHR (growth hormone receptor)
- GJA1 (gap junction protein alpha 1)
- GLI2 (GLI family zinc finger 2)
- GSK3B (glycogen synthase kinase 3 beta)
- HELLS (helicase, lymphoid specific)
- HOXD13 (homeobox D13)
- HSPG2 (heparan sulfate proteoglycan 2)
- IGF1 (insulin like growth factor 1)
- IGF1R (insulin like growth factor 1 receptor)
- IGF2 (insulin like growth factor 2)
- IHH (Indian hedgehog signaling molecule)
- INPP5E (inositol polyphosphate-5-phosphatase E)
- IRF6 (interferon regulatory factor 6)
- ITGB1BP1 (integrin subunit beta 1 binding protein 1)
- LASP1 (LIM and SH3 protein 1)
- LMNB1 (lamin B1)
- LNPK (lunapark, ER junction formation factor)
- LRP5 (LDL receptor related protein 5)
- LRP6 (LDL receptor related protein 6)
- MEGF8 (multiple EGF like domains 8)
- MGAT2 (alpha-1,6-mannosyl-glycoprotein 2-beta-N-acetylglucosaminyltransferase)
- MIA3 (MIA SH3 domain ER export factor 3)
- MMP13 (matrix metallopeptidase 13)
- MMP14 (matrix metallopeptidase 14)
- MMP9 (matrix metallopeptidase 9)
- NDST1 (N-deacetylase and N-sulfotransferase 1)
- NFIX (nuclear factor I X)
- NIPBL (NIPBL cohesin loading factor)
- NPR3 (natriuretic peptide receptor 3)
- PAPPA (pappalysin 1)
- PDS5A (PDS5 cohesin associated factor A)
- PDS5B (PDS5 cohesin associated factor B)
- PEX2 (peroxisomal biogenesis factor 2)
- PEX7 (peroxisomal biogenesis factor 7)
- PKD1 (polycystin 1, transient receptor potential channel interacting)
- PKDCC (protein kinase domain containing, cytoplasmic)
- PLK2 (polo like kinase 2)
- PRDM5 (PR/SET domain 5)
- PRLR (prolactin receptor)
- PRRX1 (paired related homeobox 1)
- ROR2 (ROR family WNT receptor 2)
- RPL29 (ribosomal protein L29)
- RUNX2 (RUNX family transcription factor 2)
- RYR1 (ryanodine receptor 1)
- SFRP2 (secreted frizzled related protein 2)
- SIK3 (SIK family kinase 3)
- SLC26A2 (solute carrier family 26 member 2)
- SLC34A1 (solute carrier family 34 member 1)
- SMPD3 (sphingomyelin phosphodiesterase 3)
- SP3 (Sp3 transcription factor)
- SRC (SRC proto-oncogene, non-receptor tyrosine kinase)
- STAG1 (STAG1 cohesin complex component)
- SUCO (SUN domain containing ossification factor)
- TAB1 (TGF-beta activated kinase 1 (MAP3K7) binding protein 1)
- TBX15 (T-box transcription factor 15)
- THRA (thyroid hormone receptor alpha)
- TMEM107 (transmembrane protein 107)
- TMEM119 (transmembrane protein 119)
- TRPS1 (transcriptional repressor GATA binding 1)
- TWSG1 (twisted gastrulation BMP signaling modulator 1)
- USP1 (ubiquitin specific peptidase 1)
- UTF1 (undifferentiated embryonic cell transcription factor 1)
- WNT5A (Wnt family member 5A)
- ZEB1 (zinc finger E-box binding homeobox 1)

Set: delayed bone ossification
late onset of the formation of bone (Mammalian Phenotype Ontology, MP_0000060)
Link: http://www.informatics.jax.org/searches/Phat.cgi?id=MP:0000060
